PMC4791758-13046 2016 317 MOESM2 ESM.xlsx-GSE15471 down-Symbol
Homo sapiens, Enrichr library Rummagene signatures

Study: PMC4791758, GSE15471
Set type: gene sets mined from supplementary tables of open-access papers
Resource: https://rummagene.com/

Labelled down (212):
CHRM3, NIBAN1, AKR7L, PLCE1, IGFBP2, GLS2, A1CF, BTG2, DNASE1, EPOR, ELAPOR1, ECI2, PDIA2, DDC, GPHA2, IAPP, SLC41A1, CELA2A, IL22RA1, TMED6, TENT5C, SLC39A14, ABCC2, EGF, ABAT,
ACAT1, HBB, CCKBR, ZG16, HMGCS2, SLC38A5, SMPDL3B, RNASE1, PEBP4, APOB, SIDT2, GMNN, VEPH1, SPX, OTC, ENPP1, FAM3B, MTUS2, CA4, SYCN, KLK1, PXMP2, PDZK1, PM20D1, ABCC6,
AQP11, CUZD1, CELA2B, NRG4, SEL1L, CRAT, BTD, SOX15, SLC16A10, SLC1A2, MT1X, MT2A, MCOLN3, SGK2, MEP1A, PRSS3P2, TRIM50, SLC4A4, P2RX1, PRSS1, EPHX2, REEP1, PRSS3, PNLIPRP2, HOMER2,
F11, COCH, RBPJL, APOC3, PTGER4, GATA4, P4HB, SLC25A15, RAB26, STC2, CCL25, TCEA3, NR5A2, MSRB1, SLC27A2, ASNS, AOX1, CBFA2T3, ERO1B, TMEM52, CBARP, MTTP, MPP7, KCNJ16, KCNK3,
LPAR3, C5, LGALS2, TPST2, GSTA1, ALKAL2, SLC25A34, PDZK1P1, EPHX1, FGL1, GAS2, TEX11, GCAT, ALB, SERPINI1, SLC39A5, BACE1, CBS, PNLIPRP1, APOA1, NGB, PRDX4, DEFA5, RAB3D, PEX5L,
ECHDC3, CTH, LMO3, SLC35G1, GNMT, GSTA5, MYCL, PSAT1, SYBU, SLC25A45, DPP10, PLCB1, PRSS2, BNIP3, CCDC110, NUCB2, PPID, TRHDE, GAMT, CTRL, MYCLP1, GSTA2, SLC17A4, HPN, TMPRSS15,
MYRIP, SPACA3, RBM20, DPEP1, CTNND2, PLAAT5, AZGP1, BCAT1, DMD, ATP4A, ALDH6A1, SERPINI2, RNF186, AQP8, PDK4, SPAG4, RGN, F8, AKR7A2, SLC43A1, PDCD4, CYB5A, SLC13A2, PAIP2B, MEP1B,
SEMA6D, PEX7, BRSK2, KIRREL2, S100G, MAT1A, SLC30A2, KLB, GPT2, GIPC2, PBLD, SLC6A19, ERP27, FKBP11, SLC39A8, ACADL, LIFR, LCT, BANF2, NRTN, SFTPC, PRLR, PIWIL2, GSTA3, BSPRY,
SEC11C, CCDC69, TMEM97, ANPEP, HBD, AKR7A3, GP2, GATM, RBP2, UGT2A3, EPB41L4B, IMPA2
